Phenotype: Anti-Sm antibody positivity
Species: Homo sapiens
Database: Human Phenotype Ontology gene annotations
Description: The presence of autoantibodies in the serum that react to seven proteins that consist of a core of small nuclear ribonucleoprotein (snRNP) particles.
Identifier: HP:0033040
Synonyms: Anti-Smith autoantibody
Parent terms: is a Extractable nuclear antigen positivity

Genes with this phenotype in their diseases (33):
- BANK1 (B cell scaffold protein with ankyrin repeats 1): Systemic lupus erythematosus (ORPHA:536, occasional)
- BLK (BLK proto-oncogene, Src family tyrosine kinase): Systemic lupus erythematosus (ORPHA:536, occasional)
- C1QB (complement C1q B chain): C1q Deficiency 2 (OMIM:620321, 1/3)
- C4A (complement C4A (Chido/Rodgers blood group)): Systemic lupus erythematosus (ORPHA:536, occasional)
- C4B (complement C4B (Chido/Rodgers blood group)): Systemic lupus erythematosus (ORPHA:536, occasional)
- CR2 (complement C3d receptor 2): Systemic lupus erythematosus (ORPHA:536, occasional)
- CTLA4 (cytotoxic T-lymphocyte associated protein 4): Systemic lupus erythematosus (ORPHA:536, occasional)
- DNASE1 (deoxyribonuclease 1): Systemic lupus erythematosus (ORPHA:536, occasional)
- ETS1 (ETS proto-oncogene 1, transcription factor): Systemic lupus erythematosus (ORPHA:536, occasional)
- FCGR2B (Fc gamma receptor IIb): Systemic lupus erythematosus (ORPHA:536, occasional)
- FCGR3B (Fc gamma receptor IIIb): Systemic lupus erythematosus (ORPHA:536, occasional)
- HLA-DRB1 (major histocompatibility complex, class II, DR beta 1): Systemic lupus erythematosus (ORPHA:536, occasional)
- IGHG1 (immunoglobulin heavy constant gamma 1 (G1m marker)): Systemic lupus erythematosus (ORPHA:536, occasional)
- IL10 (interleukin 10): Systemic lupus erythematosus (ORPHA:536, occasional)
- IRAK1 (interleukin 1 receptor associated kinase 1): Systemic lupus erythematosus (ORPHA:536, occasional)
- IRF5 (interferon regulatory factor 5): Systemic lupus erythematosus (ORPHA:536, occasional)
- ITGAM (integrin subunit alpha M): Systemic lupus erythematosus (ORPHA:536, occasional)
- JAZF1 (JAZF zinc finger 1): Systemic lupus erythematosus (ORPHA:536, occasional)
- KIAA0319L (KIAA0319 like): Systemic lupus erythematosus (ORPHA:536, occasional)
- LYN (LYN proto-oncogene, Src family tyrosine kinase): autoinflammatory disease, systemic, with vasculitis (OMIM:620376, 1/1)
- MECP2 (methyl-CpG binding protein 2): Systemic lupus erythematosus (ORPHA:536, occasional)
- PDCD1 (programmed cell death 1): Systemic lupus erythematosus (ORPHA:536, occasional)
- PLD4 (phospholipase D family member 4): Systemic Lupus Erythematosus 18 (OMIM:621369, 1/1)
- PTPN22 (protein tyrosine phosphatase non-receptor type 22): Systemic lupus erythematosus (ORPHA:536, occasional)
- PXK (PX domain containing serine/threonine kinase like): Systemic lupus erythematosus (ORPHA:536, occasional)
- SPP1 (secreted phosphoprotein 1): Systemic lupus erythematosus (ORPHA:536, occasional)
- STAT4 (signal transducer and activator of transcription 4): Systemic lupus erythematosus (ORPHA:536, occasional)
- TLR7 (toll like receptor 7): Systemic lupus erythematosus (ORPHA:536, occasional)
- TNFAIP3 (TNF alpha induced protein 3): Systemic lupus erythematosus (ORPHA:536, occasional)
- TNFSF4 (TNF superfamily member 4): Systemic lupus erythematosus (ORPHA:536, occasional)
- TNIP1 (TNFAIP3 interacting protein 1): Systemic lupus erythematosus (ORPHA:536, occasional)
- TREX1 (three prime repair exonuclease 1): Systemic lupus erythematosus (ORPHA:536, occasional)
- UBE2L3 (ubiquitin conjugating enzyme E2 L3): Systemic lupus erythematosus (ORPHA:536, occasional)
